# natural killer cell

Organism: Danio rerio
Source: FishEnrichr library Phenotype GeneRIF
Set type: genes linked to the term through PubMed papers that mention both

Genes (10):
- rag1 (recombination activating 1)
- tlr8
- nfil3 (nuclear factor, interleukin 3 regulated)
- prf1.3 (perforin 1.3)
- tlr3 (toll-like receptor 3)
- tlr7 (toll-like receptor 7)
- tlr2 (toll-like receptor 2)
- 192346
- prkdc (protein kinase, DNA-activated, catalytic subunit)
- tlr1 (toll-like receptor 1)
